Transcription factor: GRHL1 (grainyhead like transcription factor 1)
Species: Homo sapiens
Database: ChEA3 tissue library, urinary
Content: genes co-expressed with the factor in samples of this tissue

Co-expressed genes (300):
TAF1B, ADAM17, C1GALT1P1, BEST3, EXTL2P1, ITGB1BP1, CPSF6, AC012362.3, RAB3IP, IAH1, FRS2, RP11-611O2.3, AC019185.2, RP11-313I2.13, CTD-3145H4.1, MYCN, MTND5P31, MAP1LC3BP1, DPPA2P1, YEATS4, RP11-521D12.4, RP11-530N7.2, RP1-223H12.5, GABRE, NIPAL1,
GJB7, LRFN2, RAET1E, EIF4E2P1, RP11-712L6.8, YWHAQ, RALGAPA2, PRELID2P1, OR2AD1P, CD200R1L, RGS21, CTD-2278B20.1, TMEM218, POTEF, ITSN2, DMP1, RP1-177A13.1, RPS26P45, RP11-557C9.1, RP11-48O20.5, BEND6, NBEAL1, KLF11, SPINK6, AC025263.3,
ZNF442, INO80D, MRPS33P4, HPGD, SPINK14, AEBP2, LNPK, TMEM154, RP11-141C7.3, YTHDF1P1, CPSF3, BUD31P2, CYP19A1, OR2N1P, ACOX3, MYRFL, ZNF75BP, CMYA5, PYDC2, SERINC5, RP11-8L18.3, TRAK1, AC013410.1, TRPV3, BICDL2,
OFD1P4Y, FHIP1A, ZNF528, RAPH1, AC018865.11, NPEPPS, IKZF2, RP11-74D7.1, RP1-154J13.3, RP4-595K12.2, RP3-520B18.1, ERBB3, TRIM77, BTF3L4P1, ZNF217, MYCL, RP11-453N18.1, AC005477.1, MDM2, GCLC, CTD-2218K11.3, RP11-22C11.1, HSPD1P11, SACK1B, RP11-46I1.2,
ZNF33BP1, ARFGEF3, NECTIN4, PRDX2P4, RABGAP1L, CYP4F23P, EVPL, RP11-758M4.3, RNF128, KLF5, POF1B, RP11-708J19.3, DUOXA1, MTCYBP2, RP5-966M1.5, RPL36P1, ATOSA, NFXL1, CDC42EP3P1, TAS1R3, OR13K1P, EHF, BNIP3P8, RP3-344J20.3, RP5-1049G16.4,
OR13H1, OR2W1, ZNF436, KLF3, ARL2BPP4, CYP4F8, ZNF91, ARHGAP32, SLC44A5, AC006042.8, ALOX12P2, OMG, CXADR, CLCN3, ADAD1P2, TBL1XR1, SH3TC2, OR2P1P, RRM2, ZNF823, CACNA1D, RP1-102G20.2, XKR6, RAPGEFL1, HMGN1P16,
BNIP3P40, RP11-462D18.2, ZNF292, REL, AC005741.2, FSBP, ZNF615, NUFIP2, MAPK10, BRAF, TP53RK, SERPINE3, CYP4Z2P, SDR42E1, KRT18P1, TET2, RP11-629O19.1, ZNF737, SPATA31G1, CH17-258A22.4, OR1AA1P, ARAP2, RP11-703I16.2, ZNF440, ACOXL,
ARNT, TMEM79, LRATD1, MAST4, ZSCAN31, RP1-168P16.3, AC091492.2, IDH1, SIDT1, DSPP, BCAS1, TMEM165, TMEM184A, ZNF552, TBX3, ZNF562, ESRP1, ATP8B1, CLOCK, ZNF350, STXBP5, MTND3P16, ZNF626, ACER2, COX6CP14,
SLC25A39P1, DDI2, OSBPL2, ZDHHC20, BNIP3P39, OVCH1, PEX13, PTK6, CYP4F12, NF1, ZNF577, PPARG, RP11-255H23.5, AKAP8P1, VPS13D, MRPS21P9, ZNF561, CTAGE6, HEBP2, LYPLA1P2, PSG3, ACSBG1, TBC1D8, BCL6, RP11-390P2.2,
GPD2, ZBTB7C, LRRC1, CERS3, RP11-83M16.4, QRSL1P1, DUOX1, DDX18P5, ZNF321P, IQANK1, CDC42BPG, SETDB1, TRIM60P17, BMPR2, ADGRF4, SLX4IP, ARFGEF2, RP11-16O13.1, CCT2, RNASEL, RP11-11M20.2, ZMYND8, ATP11B, AC104297.1, SLC68A2P,
PFN1P2, BNIP3P24, SYTL1, RP11-726G23.12, HSPE1P11, RP11-776K3.1, CTNND1, TMEM161B, RALGAPB, MFSD1P1, RPL9P30, CD46, RP1-263J7.2, RP11-147I3.1, BLCAP, SZT2, NDUFS5P1, ACP6, RPS23P10, PGAP1, FSIP2, PPP1R11P2, ESRP2, POTEI, ASH1L,
GRHL3, RP11-22B10.3, ADAM32, ZNF750, ZNF799, AP000769.1, DTX4, FAM13A, RP5-1173P7.1, TRERF1, DLEU7, GAREM1, IL20RA, MPZL2, GVQW1, HYDIN2, CTD-2542C24.14, SACK1F, TP63, CRYBG1, CENPUP2, MAPK13, RELCH, OXR1, PLEKHM3
